fourth
Homo sapiens, Harmonizome dataset GeneRIF Biological Term Annotations

Set type: biological term
Association: gene-biological term associations from literature-supported statements describing functions of genes
Measurement: association by literature curation

Genes (96):
- ABCB7 (ATP binding cassette subfamily B member 7)
- ANO5 (anoctamin 5)
- APH1A (aph-1A gamma-secretase subunit)
- APH1B (aph-1B gamma-secretase subunit)
- APOE (apolipoprotein E)
- AR (androgen receptor)
- ATOX1 (antioxidant 1 copper chaperone)
- ATP7B (ATPase copper transporting beta)
- BLM (BLM RecQ like helicase)
- BRAF (B-Raf proto-oncogene, serine/threonine kinase)
- CABP1 (calcium binding protein 1)
- CASR (calcium sensing receptor)
- CCKBR (cholecystokinin B receptor)
- CDKN2A (cyclin dependent kinase inhibitor 2A)
- CHRNA4 (cholinergic receptor nicotinic alpha 4 subunit)
- COL1A1 (collagen type I alpha 1 chain)
- COL9A1 (collagen type IX alpha 1 chain)
- COMT (catechol-O-methyltransferase)
- CXCL8 (C-X-C motif chemokine ligand 8)
- CYGB (cytoglobin)
- CYP19A1 (cytochrome P450 family 19 subfamily A member 1)
- CYP4F2 (cytochrome P450 family 4 subfamily F member 2)
- DCC (DCC netrin 1 receptor)
- DHX36 (DEAH-box helicase 36)
- DRD2 (dopamine receptor D2)
- DRD4 (dopamine receptor D4)
- DSCAM (DS cell adhesion molecule)
- ENPP1 (ectonucleotide pyrophosphatase/phosphodiesterase 1)
- FAS (Fas cell surface death receptor)
- FBXW7 (F-box and WD repeat domain containing 7)
- FGFR1 (fibroblast growth factor receptor 1)
- FGG (fibrinogen gamma chain)
- FHIT (fragile histidine triad diadenosine triphosphatase)
- FN1 (fibronectin 1)
- FOXE3 (forkhead box E3)
- FOXP2 (forkhead box P2)
- GABRA1 (gamma-aminobutyric acid type A receptor subunit alpha1)
- GABRR1 (gamma-aminobutyric acid type A receptor subunit rho1)
- GH1 (growth hormone 1)
- GJA3 (gap junction protein alpha 3)
- GRIN2B (glutamate ionotropic receptor NMDA type subunit 2B)
- GRM3 (glutamate metabotropic receptor 3)
- GYPA (glycophorin A (MNS blood group))
- HBA1 (hemoglobin subunit alpha 1)
- HGSNAT (heparan-alpha-glucosaminide N-acetyltransferase)
- HNF4A (hepatocyte nuclear factor 4 alpha)
- HTR3A (5-hydroxytryptamine receptor 3A)
- HTRA1 (HtrA serine peptidase 1)
- HVCN1 (hydrogen voltage gated channel 1)
- IL18 (interleukin 18)
- IL24 (interleukin 24)
- KCNJ11 (potassium inwardly rectifying channel subfamily J member 11)
- KDM5C (lysine demethylase 5C)
- KIAA1549 (KIAA1549)
- KRAS (KRas proto-oncogene, GTPase)
- LPAR4 (lysophosphatidic acid receptor 4)
- MAPT (microtubule associated protein tau)
- MBTPS2 (membrane bound transcription factor peptidase, site 2)
- MC4R (melanocortin 4 receptor)
- MIR141 (microRNA 141)
- MIR146B (microRNA 146b)
- MTHFR (methylenetetrahydrofolate reductase)
- NCSTN (nicastrin)
- NEDD4 (NEDD4 E3 ubiquitin protein ligase)
- NR3C1 (nuclear receptor subfamily 3 group C member 1)
- PBX1 (PBX homeobox 1)
- PIK3CA (phosphatidylinositol-4,5-bisphosphate 3-kinase catalytic subunit alpha)
- PLEC (plectin)
- PLG (plasminogen)
- PSEN1 (presenilin 1)
- PSEN2 (presenilin 2)
- PTPRD (protein tyrosine phosphatase receptor type D)
- RELN (reelin)
- RIN2 (Ras and Rab interactor 2)
- RPE65 (retinoid isomerohydrolase RPE65)
- RPL26 (ribosomal protein L26)
- S100A16 (S100 calcium binding protein A16)
- SELENON (selenoprotein N)
- SERPINA1 (serpin family A member 1)
- SLC26A4 (solute carrier family 26 member 4)
- SLC34A3 (solute carrier family 34 member 3)
- SLC46A1 (solute carrier family 46 member 1)
- SLC4A7 (solute carrier family 4 member 7)
- SLC6A4 (solute carrier family 6 member 4)
- SLIT2 (slit guidance ligand 2)
- SOD1 (superoxide dismutase 1)
- SP1 (Sp1 transcription factor)
- TBX19 (T-box transcription factor 19)
- TGFB1 (transforming growth factor beta 1)
- TGFBI (transforming growth factor beta induced)
- THBD (thrombomodulin)
- TP53 (tumor protein p53)
- TPO (thyroid peroxidase)
- U2AF1 (U2 small nuclear RNA auxiliary factor 1)
- UMOD (uromodulin)
- WASHC5 (WASH complex subunit 5)
